Gene list: p2ry2
Organism: Homo sapiens
Source: Harmonizome dataset GeneRIF Biological Term Annotations
Set type: biological term
Association: gene-biological term associations from literature-supported statements describing functions of genes
Measurement: association by literature curation
purinergic receptor P2Y, G-protein coupled, 2. The product of this gene belongs to the family of P2 receptors, which is activated by extracellular nucleotides and subdivided into P2X ligand-gated ion channels and P2Y G-protein coupled receptors. This family has several receptor subtypes with different pharmacological selectivity, which overlaps in some cases, for various adenosine and uridine nucleotides. This receptor, found on many cell types, is activated by ATP and UTP and is reported to be overexpressed on some cancer cell types. It is involved in many cellular functions, such as proliferation, apoptosis and inflammation. Three transcript variants encoding the same protein have been identified for this gene. [provided by RefSeq, Mar 2013] (NCBI Entrez Gene Database, 5029)

Genes (3):
- CD248 (CD248 molecule)
- P2RY2 (purinergic receptor P2Y2)
- EPHB1 (EPH receptor B1)
